Organism: Homo sapiens
Source: GTRD 20.06 (part 2 of 3)
Method: at least one ChIP-seq meta-cluster of the factor in the promoter, -1000 to +100 bp from the transcription start site

Bound genes, continued:
NUDT1, STXBP5-AS1, RANBP9, ENSG00000261029, ENSG00000253720, RRAS2, GVQW3, STK4, VTA1, ECSIT, RNASEH1, ENSG00000230185, PPP2CB, OLFM2, ADNP, ROCK1P1, ALMS1P1, MRPS34, PIM3, HOOK2, ENSG00000267110, AL161937.1, PDZD11, ORM1, UBAP1L,
XAB2, TIPRL, STXBP5L, INO80, FIS1, TMEM217, AHR, SKOR1-AS1, ERG28, PRUNE2, SEPTIN7P2, MOGAT3, MIX23, CASP3, SPC25, DMD, NDUFAB1, DNMT3A, ENSG00000260778, SYNM, STOML2, RNU6ATAC, FANCA, ZNF48, TLE1-DT,
STX3, ENSG00000223653, EVL, NXN, LRRC37B, GRIN1, DHDDS, ZFYVE26, MIR22HG, RBM15B, SAP30BP, ARMH3, MTARC2, CNIH4, NEDD8, ORC1, OGFOD3, ENSG00000279609, OTOP2, CLK4, ASB1, YTHDF2, UBE2O, LINC00937, WRAP73,
FNTA, FIBP, FAM184A, CACTIN, MVK, MACROH2A2, PPP3CB, ALOXE3, NUP54, TBC1D19, RAB31, HAUS3, ZNF619, SEC61A1, PPP1R3C, TLN1, SMCO4, SNX10-AS1, C4BPB, VMP1, RNF114, PHKG2, SLC22A31, SEMA3G, PYM1,
FAM86B1, ARPC5L, AC090630.1, MAPK14, RPRM, RGS3, SNHG11, SYCP2, TSPAN10, ENSG00000224358, UQCC1, ENSG00000256646, CINP, PCM1, ATE1, GPR37L1, FIRRM, WDR46, COQ9, SERTAD2, VPS26A, OAZ1, CNGA1, WASHC2FP, CPE,
CYP1A1, C2orf72, AC016773.1, ZFAND3-DT, OTUB1, WASHC2A, HNRNPDL, NSMF, FNBP4, RB1, ZNF624, NDUFB2, EIF2D, RNPS1, CTPS1, RAD52, SLCO4A1, TSNAXIP1, CEP83, PRSS27, ALG10, LETMD1, MRPS18C, SCARNA16, BTK,
C5orf63, AC114956.1, DDX1, PABPC4, CRTC2, RAP2A, FAABTP, PIAS4, MAN2B1, ITGB1-DT, KDM1A, UBC, SH3PXD2B, SMG6, MAPK7, ABHD14A-ACY1, IKZF3, PTCH1, MTPN, AMZ2P1, COX15, IRF2, PPT2-EGFL8, ENSG00000266575, MOB1A,
ENSG00000124224, RRAS, RXYLT1, ZDHHC3, LINC01270, TTYH1, MMAB, HSP90B1, LMO7, ZC3H18, RASL10B, LMBRD1, FABP5P3, TMX3, ST3GAL2, RPE, LOX, PSME4, CLK2, IGFLR1, SOX6, ENSG00000230952, ENSG00000273297, REV1, USP40,
MBD1, MT1X, ENSG00000263809, PLSCR4, USP11, UTP14A, ZFAS1, AC013546.1, MED12L, POLR1HASP, PSMC6, AD000671.3, DIMT1, DTX3L, UBQLN2, NPEPPS, ITPR2, ATP6V0D1-DT, GARRE1, VSIR, MIR5588, ALDH1B1, HSD11B2, BRD8, ENSG00000274922,
NAPEPLD, DDX55, BRWD3, HASPIN, SRGAP1, KAT14, TUT7, ENSG00000272277, VEGFD, CSNK1G3, GXYLT2, CCNJL, DYRK1A, LRP6, SCAI, OPLAH, ENSG00000282836, RPL32P3, IQSEC1, ACBD5, TAF2, TTLL13, ENSG00000267422, SCAND3, TMEM126B,
KPTN, ZNF557, ENSG00000268186, ENSG00000269307, HINT3, TSNAX, FUS, AC016831.1, ERICH6-AS1, RPL4P6, MIS12, KDM5B, RAB14, ENSG00000258665, DLG4, VNN3P, ZNF341-AS1, AKIRIN2, TMEM106B, SEZ6L2, TRIB3, ENSG00000273734, ENSG00000261717, ATOSA, ZNF324,
PDSS2, LINC02175, SUN1, HSPH1, POLR3C, PIH1D2, BORCS8, SLC45A4-AS1, PITPNA-AS1, AC084018.2, GLUD1P3, ANAPC16, WDR41, HCFC2, GBA1, LINC02015, DAGLB, ZNF570, AC106874.1, TOB1, NCOA6, XRRA1, ERLEC1, PRLHR, ACSM1,
YJU2B, PIM1, PLGRKT, TRIO, TRMT2A, CASP8, IPO11, ANKRD12, EEF1A1P23, NR3C2, BLVRA, SLC75A1, APBB2, DESI1, ENSG00000256861, TGFA, ALYREF, HNRNPF, MRPL1, ARRDC4, SLC71A1, SOS2, MED28, DTWD1, ENSG00000236008,
ZNF606-AS1, ZBTB4, ENSG00000197912, AC022511.1, RAP1GAP, ENSG00000279613, TMEM178B, BLTP2, PPFIA3, COX8A, WDR83OS, TMEM138, ENSG00000269095, DNAJC5, WRNIP1, RBM12, AC008686.1, RTKN2, C4orf36, SUGT1-DT, PIP4K2B, FOXM1, ASAP1, MIR320A, CCAR1,
PBK, ACVR1B, HTT-AS, SLBP, GXYLT1, SNU13, DYNLL1, TRGV7, ACTN1, WDR31, H4C4, PIWIL2, TRIP4, RMI2, AK3, ENSG00000282988, LOC101929698, ENSG00000272459, ENSG00000228816, ATP9B, KRABD5, AC245014.1, RNASEH2A, ENSG00000282527, SDHAF3,
NEO1, JTB-DT, SEPTIN1, SP6, ENSG00000271040, SMC3, GDPD1, CELSR1, ENSG00000267140, FUT5, LOC105376060, SCARB1, HFM1, RBM12B-DT, MRRF, ENSG00000215158, TRMO, GOLGA7B-DT, CCNH, ENSG00000247844, NPRL2, WDR5, SDC4, CEP57, ACTR3C,
ENSG00000213946, SLC25A47, EVA1B, AC079305.3, CWC22, CYB561D2, HAGH, SUPT6H, ENSG00000246323, B4GALT4, TBCCD1, TRIM37, DNAJC18, NDFIP2, GPR35, TUBB3, ATP10D, ENSG00000223478, TLCD3B, KIF3A, AC048341.2, DNAJB2, TMEM120A, BTBD10, ENSG00000186301,
FANCI, GADD45GIP1, EEF2K, ZDHHC16, ZNF182, ALG1L1P, ENSG00000228323, AC027031.2, NFIA, CAMTA2, ISCA1, UBE2Q2P13, RPL26, TNRC18, PEX11A, FBXO31, TRPT1, LRP4-AS1, SERINC5, ING1, AP1G2, USP9X, ENSG00000278013, FERMT3, IQCH,
FAN1, GFI1, TRMT61B, RBM41, ANKRD34C-AS1, UQCC5, ABHD5, MCRS1, ENSG00000280367, TMEM59L, BRI3, UTP3, SETBP1, ENSG00000218363, HMGA2, ANKRD13A, HNRNPAB, TIMP2, PPP2R3B, GYS1, TAF5L, PSPH, CRYZL2P, KIF16B, AGK,
ENSG00000259750, CD68, PSD, LOC122526780, MGST3, RPS4X, ST6GAL1, NDUFC1, TYK2, FAM13B, AC090607.5, BMI1, NCBP2AS2, GLIS2, DYNC2I1, ENSG00000255145, PICALM, STXBP1, TYMP, LOC124904769, IFT22, LINC01902, ENSG00000245910, DPY19L4, CYP8B1,
SLC7A6OS, ENSG00000226747, ST13, CAST, HACE1, APOE, EFNA1, HDAC4, ABCC6, AGRN, ACAP2, PFKFB4, RNF11, BYSL, MRPL20, ZNF322, MTCO3P47, GSX1, ZNF674-AS1, ELOC, USP3, TM2D3, PTP4A2, THAP4, SETD2,
CALCOCO1, LRRC8D, UBE2V1P4, ENSG00000223799, SIMC1, ZCRB1, SLC33A2, METTL18, ZNF71, EHMT2, GCHFR, ZC3H12A, E2F3, RPS6KC1, ZNF747-DT, MACROH2A1, AL513320.1, AC132872.1, MED15, TFRC, ME2, SNTB2, TBC1D31, CNBP, EMILIN2,
ENSG00000258256, FGF20, SMAD1, F2RL1, NCK1-DT, PIGC, SRRM3, CLN8, PFKFB3, MRPL17, ENSG00000261420, MTNAP1, ENSG00000275198, AC064807.3, UNC80, TAT-AS1, TNRC6C, KIF15, ZC3H3, CDK2AP2, LINC01465, EFEMP2, NEDD1, ALCAM, SLC17A8,
GMPS, SLC2A1-DT, TNKS2, AC067930.1, TDRD7, TRPV3, RPS10, ANKRD24, KLF11, THEM4, HSPA2-AS1, ZNF331, ATP5MF, TRIM45, E2F6, MDK, RCAN1, EIF2B5, PRSS12, RNU1-1, ADGRL1-AS1, SLC52A3, CLEC16A, LINC01600, SCRT1,
NDUFA6, FAM228B, ARL6IP4, EHHADH, N4BP1, SLC35B4, AP1B1, ZNF543, LINC00853, KLHL17, TPH2, NIPA1, CFAP69, SVIL, ZAP70, SELENOS, KCNE3, SLC25A4, ENTPD8, DNAJA2-DT, COA6-AS1, NFATC3, ENSG00000230438, MED20, SEMA6A,
YAP1, USP10, ENSG00000228616, ENSG00000105889, BICDL1, ERRFI1, ARHGEF11, PHB2, ENSG00000252139, PNMT, ENSG00000247699, SGSH, ZNF219, AGAP3, TRABD2B, CALR, SLCO2B1, PPHLN1, MIDN, ENSG00000261459, WSB1, ENSG00000274322, MBNL1, ABCA7, MBD3L1,
MIR4522, ENSG00000263212, ARF5, RNU11, LRRC8A, ENSG00000275674, XPC, DGAT2, ENSG00000224311, NR1H2, NRBP1, EXO5, ICE2, CASD1, ENSG00000262772, ENSG00000224505, ENSG00000225975, CLP1, XPNPEP3, EOGT, TMEM14B-DT, THYN1, EIF2B4, ONECUT1, MINPP1,
ENSG00000255254, STAG2, TIMM29, SLC35C1, C8A, FAM219A, S100PBP, C6orf62, SDHAF2, SACK1G, SLC23A2, NEK9, WTAP, NHSL3, SCAT8, PSMB10, MOB4, PKD1, ENSG00000274605, FAM3C, CCNDBP1, CCDC34, ENSG00000278953, EZR, ENSG00000270604,
GATAD1, TRNP1, CLOCK, HECA, LRP3, ENSG00000181135, TIFA, ARFIP1, CCDC57, ENSG00000166848, TRAF6, LOC115308161, RNU5F-1, CGB7, MRPL3, SLC25A5, AVPI1, KDM7A-DT, CA11, NR6A1, PLCG1-AS1, DCUN1D5, ENSG00000242073, CCZ1B, COPS8,
RN7SL160P, ENSG00000280417, TSHR, MIR5708, RFXANK, GPT, CARD19, JOSD1, VTRNA1-1, EDC4, ENSG00000246334, PPP4R1, AUNIP, ADGB, ENSG00000203709, RALA, RAB3GAP1, ENSG00000248503, AL121906.1, TAF1D, SMIM7, AC233992.3, MKLN1, SPATA1, FAM222A,
PARGP1, AC079305.1, ANKRD16, PRKCZ-DT, HSD17B7, ZNF609, HISLA, TXNRD1, ENSG00000253893, HPN, CDIPTOSP, PTPN11, PFAS, FMNL2, MEA1, AC064801.1, HAT1, AC026191.1, COPS7B, WDR74, PLCXD1, DENND10, PSMG3, FMR1, AAGAB,
HGH1, ALG1, ZNF569, MRTFB, IFT54, DYM, ELOVL6, RIDA, WASHC5, ZNF567, MORC4, LOC124902769, LRP10, ENSG00000250622, CCDC59, AC010319.3, GAS2, LAD1, CFAP46, MTF2, PARG, SCNN1G, FAM110A, ICE1, BCL6,
BHLHE40, TRMU, ACSM2A, AL049874.3, TMUB2, ENSG00000258790, GPSM3, PRKCSH, SCNN1A, ARRDC3, PATJ, IDE, MDM2, NDUFB3, RBM17, LINC02593, WDFY1, AL359182.1, RNF130, AL049780.2, ENOPH1, NOP56, DOK6, CHIT1, LINC03100,
PDPR, AGT, SLC26A6, NSG2, IFT88, RAD18, SNHG32, KCTD20, ENSG00000258728, ASB16-AS1, ILK, ARL6IP5, PARAIL, SNORA21, BAIAP2, UBE2Q2P2, MISO1, CNTNAP5, BICRA, SOCS6, AC133550.3, ZNF844, ENSG00000248461, ZNF174, CGN,
PMS2P3, ZNF530, RPL9P14, BBS1, PLIN3, CYFIP1, TAF1, ZBTB45, CRLS1, AC024581.1, CUEDC1, ENSG00000197099, CTU1, ESYT1, POLE, SLC25A12, NRP1, SOAT1, POLR2J, ZNF646, C2orf68, RPS20, BBC3, CCND3, ENSG00000260352,
EXD3, VPS33A, NDUFS7, AC026691.1, RPL15, SRP19, LAMTOR4, AC007663.3, MISP3, BMF, HSPE1-MOB4, CDC42, ERMARD, NAA60, SF3A3, NAGLU, ADPGK, HNRNPUL1, WEE2-AS1, MAK, RPL36A, BRSK2, METAP1, HMGXB3, LARS2,
NDUFS8, ZNF225, VTI1A, GSPT1, SUPT3H, AL163953.1, SIK2, HIKESHIP2, PMS2CL, ENSG00000130703, RTRAF, LINC01623, DDOST, NUF2, AC005288.1, EGOT, KIAA1143, ENSG00000279063, GFOD3P, GOSR1, EVI5, WHAMM, ENSG00000236591, LBR, SLC25A43,
LOC102724877, ARRDC3-AS1, HEMK1, AL034548.1, PLCG1, PSD2-AS1, RNVU1-14, RRP15, TBX3, EXOC5, CCS, WARS1, ENSG00000233825, DPY19L3-DT, AP001160.3, PPP6R2, IFT74-AS1, LINC01843, OSER1, MRPL30, ENSG00000253695, ECH1, AP001178.1, CHTOP, PRKCE,
CDCA8, TLCD3A, LRRC15, EP300, MIR1538, CSTPP1, NXPE3, AFF1, GCNT2, ACYP2, MSTO1, ENSG00000236751, ENSG00000262879, MIR3181, GAK, CHMP4B, PIAS1, DHX33, ECE1, EIF2AK2, SRRM2, CENPW, HERPUD2-AS1, AP3S2, TSPAN6,
SLC35F1, ELOVL1, AL031848.1, LRG1, FKBP2, ZNF185, TUBB2A, TMED8, BRMS1, WDR25, NOTUM, LOC124906195, CRBN, CYP46A1, TPRA1, RBM4, ENSG00000261886, TOP3B, RNF19B, KRTAP5-7, SMIM30, PRECSIT, LIN7C, MASTL, HEBP2,
ENSG00000181222, ABCC11, NKAIN4, AC104187.1, EVA1A, SURF6, SCG3, HAX1, NEIL2, THTPA, AP3S1, PITX1-AS1, AC004771.3, HSD17B8, TBC1D8, MIR153-1, RIOK1, SH3YL1, ARPC1A, FBXO21, DLGAP4-AS1, CDCA7, HUS1, MZT2A, ENSG00000259522,
HERPUD2, ENSG00000235084, VPS53, PPP2R3C, RSF1, ELK4, GOSR2, ZFP14, OPA1, MAP3K5, AL513211.1, PNKP, HPX, TBCD, SNTG1, FAM193B, ALDOA, PLD1, ENSG00000253047, GTF2H4, ENSG00000260233, LOC105372480, SPATA4, PIP5K1B, MINDY2,
SCAND1, ENSG00000253852, RPL36AL, LIN28B, LOC124900322, ZNF697, TBX10, AC116025.2, NDUFV2-AS1, CCDC32, GTF2H5, ENSG00000228293, AL022157.1, CCN2, FBXW2, AKAP17A, CCDC25, CCDC88C, MYOM3, CSNK1D, GPATCH3, PNPO, TSGA10, ACLY, APPL2,
PREP, GINS4, IGFBP3, ENSG00000259738, RTEL1-TNFRSF6B, AL023803.3, LOC102723305, RAB27A, PHKB, CASZ1, NPPB, ATXN7, ENSG00000230201, UNC119, MAP4K2, ENSG00000282827, ANGPTL8, LSM1, ARL6IP1, AL050320.1, NUDT22, WDR45B, AC007993.2, RAC1, NNT,
PYCR1, FBXO45, RPS12, RILP, R3HDML-AS1, NIPAL3, ZNF34, CFAP184, TTC13, SNORD12C, ZNG1F, ENSG00000242198, SNORD48, CERCAM, RNF34, ZCCHC9, PARL, FAM131A, MIER2, PAPOLA, DYNLT3, ZNF696, AC015849.2, IFT80, ENSG00000266501,
SERPINA7, NPRL3, CCND1, AC103724.3, HPS5, ENSG00000229388, MAK16, ENSG00000238123, XYLT2, CLDN1, BTAF1, SLCO4C1, MIR6089, SPACA6, FRS3, RILPL1, DGKA, COMMD3-BMI1, TLK2, SENP1, NUP214, LINC02288, ATAD5, SKIC2, PMEL,
YPEL3, CTNND1, RPS16, RPS3, BCL10, FMNL3, AC090844.2, SLC35B3, RCOR1, ERMN, FAAP20, GEMIN6, DHX8, NFE2L2, RAD50, MIR429, AC008735.2, TOMM6, THOP1, CEP63, DYNLRB1, SLC9B1, ATP7B, CRIPT, CEP126,
PTPRN, RPL23AP8, RNU7-70P, RADIL, ESRRA, NCOR2, CENPE, RAMP1, ZNF212, OVCA2, CLCN3, NUP50, LINC02166, MCM4, SLC5A6, RBBP5, ELP2, LARP4B, SSR1, PHACTR2, GFM2, ENSG00000215838, PAQR9, LINC02259, TDRKH,
NRAS, ZKSCAN5, SH3KBP1, FAAP100, ATP5MC3, ZNF23, NUP43, ZNF765, PNN, NETO2, LEPROT, DNAJB1, RBM3, AC022509.4, PCID2, ENSG00000259215, TGIF1, RHOBTB1, H2AC17, MFSD8, NSRP1, ENSG00000237601, ENSG00000283196, MRPL12, POU2AF1,
ALPL, CAPN1, RNF123, ATXN7L3B, PDE6D, C1orf35, CDPF1, TRAPPC6B, BUD31, RNVU1-19, ID2, RNA5SP19, SERPINB9, FAM86B2, DAPK1, TMEM243, PPP5D1P, ZNF674, FAM199X, ENSG00000064489, ENSG00000268790, ZNF790, MIER1, C8orf76, CASP7,
KPNB1-DT, ZNF3, SP7, MIR3613, ICAM1, CTC1, PRPF18, PSMC4, SPRED2, TMT1B, AC004233.1, GDNF, HP1BP3, MAGI2-AS3, ENSG00000280362, AL162591.2, MYORG, RMI1, SLC37A3, ATP8B1-AS1, PURB, TMEM222, ANKRD23, SRPRA, SLC38A7,
RPL14, SVIL-AS1, PEX3, KIAA0232, NELFCD, CRKL, PHLDA2, RRP7BP, LOC105370103, KIF11, ENSG00000270299, RUVBL1, EYS, IFT56, RPL36, KAT6B, DMWD, LOC127814295, URAHP, MDN1, PLAAT5, ANKRD46, IRF9, ARVCF, ABHD11,
PDP2, CCDC126, RIOX1, MGAT4B, ENSG00000250115, PELO-AS1, HELQ, POLDIP2, PRR3, AC074050.2, TIGAR, BRCA1, ANKRD17, SULF2, ENSG00000124593, ENSG00000272662, FOXA3, PEMT, RN7SKP175, TMEM232, CSMD3, COG4, CHCHD5, AP001437.1, ENSG00000267740,
PAFAH1B3, AC010735.2, NAA30, HSDL2, USP12, LEPR, AL109945.1, GLMN, ZSCAN32, COL27A1, APP-DT, SULT6B1, ENSG00000236643, DISP2, GALE, BRPF3, AL807740.1, EPHA1, ABLIM1, CCDC82, SOD2, ENSG00000248587, ENSG00000214900, ZFAND2B, ZNF180,
ZNF19, AGPAT3, PWWP2A, CIPC, AKAP13, DENND4C, SCN4A, MIR4515, ENSG00000224897, PALS2, TAOK3, AL353708.3, RBL2, MYSM1, MXRA8, TXN2, SYNRG, GPATCH8, CAPG, PDGFD, CMTM3, S100A1, CEBPA, ALG10B, MNAT1,
RBM25, LOC105377261, ZKSCAN3, ZNF417, TKFC, FSIP2, COX18, ZMIZ1-AS1, LAMTOR2, PCDH9, TTBK2, ENSG00000159216, RNASEH2B, RNU6-92P, FGA, AL132711.1, ENSG00000205534, ATP11A, SOCS2, FPGS, ABCA10, FAM227B, ENSG00000248925, EXT2, PRR4,
UBXN2B, ENSG00000228288, ACADS, FAM135B, KIFC2, NCBP3, SS18L1, CNOT12, BBOF1, LLPH-DT, TRPV2, SF3B3, ENSG00000258539, FEM1B, RNU4-1, MAST1, POLR2J3-UPK3BL2, HMGN2, CCDC136, ZNFX1, MTO1, POM121L2, NFIL3, SLCO4A1-AS1, PTTG1IP,
AC024651.2, SH2B3, PDCD6, MTUS1-DT, NCAPD2, DALRD3, YBEY, C11orf58, DPAGT1, LINC00112, CERS6, PPP1R9A, ACADM, NCR3LG1, CUL4B, SEPTIN10, ZNF587B, HBZP1, ABCA4, MIR548AW, GON7, PAK1IP1, IP6K1, POLR2J4, AC105137.2,
FGFR1, EML6, JRK, CFLAR-AS1, BCL2L13, TRPM4, ZNF789, COPS2, SLX9, UBA6-DT, RNASEH1-DT, CRIPTO, PLS3, DAGLA, TRIM2, LINC01730, SOCS3-DT, FLT3LG, EMP2, PRKCZ, NOP14, CDKN2B, DNAJC7, SRSF9, KIF20B,
KLHL27, PPP1R12B, FASTK, DLG5, NARS1, AC114401.1, ENSG00000283635, NEU1, SNAPIN, KIAA1191, RNA5SP60, ENSG00000258957, CEACAM16-AS1, CCP110, ACSL6-AS1, RCC2, MAPK8IP2, ENSG00000273171, VIRMA, RFFL, SNORD15A, SERGEF, KLF13, GLMP, TPD52L2,
ENSG00000271430, PEDS1, CD46, GNPNAT1, RIMOC1, MYADM, NCOR1, CTH, NUP133, LGR5, APOL6, PGGT1B, CBLN3, STAM-DT, EPCAM, HEXD, LOC124904411, DCUN1D4, RBBP9, ENSG00000198211, RAB3B, AL451085.1, URI1, PTMA, PCLAF,
SWSAP1, PKIB, MIB2, SF3A2, ENSG00000256206, RNF157-AS1, ING2-DT, PIH1D1, RAB3GAP2, ENSG00000280129, HMGA1, DAPK2, MIR2113HG, RPF1, TBX21, GINS3, MTSS2, TXNDC17, LOC124901355, LRIG3-DT, MKKS, CCDC142, ZNF280D, MTG2, UBE2F-SCLY,
ZKSCAN8, NRDE2, OARD1, P3H3, LOC100130612, RPL37, PRMT7, NFKB2, DMAP1, GFI1B, ENSG00000215790, CPSF7, ERI1, PDZD9, IARS1, AL137856.1, RPL39, ATP2C1, PRKN, AC067750.1, PET117, EEF1B2, RPL10A, LOC107984851, ZC3H6,
NDFIP2-AS1, FAM8A1, OR7E14P, SCUBE1, FTH1, NAP1L1, ZNF878, UBAC1, COX10-DT, TXNDC12, OTUD7B, GPATCH2L, CLYBL, EMC1, AGK-DT, SPEF1, ZNF343, FGF9, RWDD2A, TMEM144, EGR1, SMPD2, RPL13, GUSB, FCHO2,
PRANCR, ZNF768, PACS1, IDS, GABARAP, KRI1, UBR5, ASCC2, WDCP, MLF1-DT, ZNF501, CTSD, HEXIM1, CCDC144CP, AL139807.1, ENSG00000249763, COL9A2, KIAA0513, AGBL5, UBALD1, AL355472.2, ENSG00000259641, STAG1-DT, BCL3, ZNF329,
KLHL36, RN7SL832P, GPR107, ACSS3, TCAIM, ENSG00000279886, ENSG00000260057, SEL1L2, ZCCHC10, CALB1, TRNT1, AC024575.1, TUFM, HDLBP, AC009097.4, SRCIN1, RAET1K, ENSG00000230570, LMNB1-DT, NARF-AS2, LINC01145, HNRNPL, VPS9D1, PTPN18, RPL17-C18orf32,
NDUFS3, OSMR, ZC3HC1, TOB2, CANX, CEP57L1, RABGGTA, ENSG00000259235, GPR6, RBFOX2, FBXO22, CTSB, NTAN1, ENSG00000269533, TIGD6, SBNO1-AS1, ENKUR, ENSG00000213888, PDCD6IPP2, NVL, SCAPER, ACACB, UQCRFS1-DT, MCTS2, TEX14,
FAM162A, INPP5K, STARD13, MALSU1, BDH2, GPX1, ZNF583, GLB1L, RPS29, DFFA, DDX31, ABHD14A, FTSJ1, TNRC6A, PSMF1, NBPF12, SSX2IP, NKX2-1, TREML1, ENSG00000260000, ATRX, CCT2, ZBTB21, SIAH1, FRG1-DT,
HRAS, RPL27A, RHEX, ARPP19, PJA2, SERPINA10, PXT1, GAB1, CYP2U1, PRIMPOL, AC092143.2, SDCBP2, POC1B-GALNT4, RPL36A-HNRNPH2, ARHGAP11B-DT, HSP90AA1, HEY2-AS1, ADCK5, SBNO1, IQCN, RMDN3, PHF19, TSKU-AS1, LRRC8E, PPIB,
ENSG00000279901, PRAG1, NEK5, ENSG00000276386, LZTS2, SNHG7, F2, TPST1, PRPSAP1, RUSF1-DT, NOS3, LINC00242, FRAT2, ZBTB41, SLC25A36, LMCD1, ASF1B, B4GALNT1, SREBF1, ENSG00000272921, SNX10, SLC25A1, INKA2-AS1, AL020997.2, LHX3,
CUL5, C2CD2, DMKN, AC008764.6, ACTR3, STAT4-AS1, SSTR5-AS1, STAG1, BET1, ZNF767P, ATG5, ANKRD1, ATAD2, BNIP1, AC098850.2, CACNG2, ENSG00000196741, ZFHX2, ZCCHC2, ZDHHC12, RLF, PTK2, ARMC1, AHSG, AC068675.1,
DTNB, LOC105377329, C2, RPUSD4, COPS8-DT, HSPA5-DT, TMEM242, TACC3, ENSG00000231294, PHYH, GPI, SMIM13, PFN2, GNL3, NUP42, RPGR, PPM1J, SLC71A3P, LOC124902280, USP39, SLC44A1, WDR20, MOCS2, CDYL, CD247,
AC007780.1, VKORC1L1, SFXN5, SRD5A1, DEK, PFDN6, PDS5A, NABP1, HIKESHI, NGRN, CAMTA1, NPLOC4, ZC4H2, C12orf57, FSTL3, LMTK2, UTP11, TENT4A, TMEM135, TRAM1, CENPA, CKMT2-AS1, MIR4470, ADAM28, RPS6KA3,
ENSG00000272869, AC242426.2, RCAN2, RNASEH2C, RPL6, CCZ1, SETD1A, RPL23AP18, GOLGA1, AC005332.4, ENSG00000237301, LZTFL1, AP4M1, IGKV6D-41, MCAT, TICRR, USP34, TRIM28, IPO13, DENND6A, SNRNP27, ENSG00000267185, TCF3, AC093512.1, SCMH1-DT,
ENSG00000267314, LUCAT1, STEEP1, AC092119.3, PIEZO2, LRRC8C, ENSG00000249085, LENG9, AC026803.2, ATG3, ENSG00000283189, CISH, RNA5SP283, DCLRE1C, ADRM1, MST1R, ENSG00000279491, KCNQ1OT1, MORF4L2, FRMD6, CTU2, ZNF468, CCDC24, SLC7A6, BCL2L2-PABPN1,
RCL1, TMEM134, PLEKHJ1, NIPAL1, QTGAL, TWF1, CDK5, NME1-NME2, DPY19L3, RBM27-POU4F3, LOC124904634, THAP9-AS1, TOR4A, SERPINA3, IDH3G, PROX1, TFPT, LRRFIP1, KNOP1, PDE3B, SLC68A1, PHRF1, LYSMD1, HMGN4, METTL9,
HNRNPH1, SLC51A, KRT8, RAB37, SCARNA13, AJUBA, CACNA2D4, TRDMT1, DNMT3B, GPAT4, PIWIL4, ACSM3, ABCC3, GIPC1, P3H1, TXLNA, IDI1, STRADA, ALOX12P2, ZBTB40, H2BC7, UBE2E1, CLDN6, WDR11-DT, ZNF573,
FAF1, CFAP68, SLC31A1, FBF1, TIMM23, ANKLE2, TGDS, RYK, ABCB7, C5orf47, FBXO25, DEPDC4, ENSG00000196951, METTL6, AL009181.1, RBSN, NEURL2, MLF1, ENSG00000267750, RFT1, DUSP16, CASTOR2, AC022007.1, ROGDI, AC123595.2,
HELB, CLASP1, TTLL12, CPSF3, CLINT1, NAA35, KLF10, BAX, PDXDC1, TVP23C-CDRT4, ENSG00000250222, SCN9A, PIGO-AS1, FAT1, AC119427.1, ZSCAN31, MGAT2, STRBP, RPH3AL, ENSG00000236269, POLD3, FMC1, AGTPBP1, ENSG00000277112, GTF2A2,
ATP5PO, TMEM25, GPRC5C, CSNK1G1, DNAI1, SFMBT1, ZRANB2, ENSG00000278922, MIF4GD-DT, SCTR-AS1, FOXK2, AL139120.1, TNFAIP2, A1BG, PLPP6, ITGAE, DENR, PPIL2, XKR9, ARL1, MAN2A2, PDIA4, SERPINB6, IL17RB, CCDC9,
TNFRSF10A-DT, COMTD1, MTRES1, ADIPOR1, PSMA7, FBXL9P, ENSG00000223398, ENSG00000229068, ATF6-DT, C3orf52, TTC17, SLC6A6, ENSG00000235494, SAFB, EIF4G1, THUMPD3-AS1, AC020978.4, AC133919.2, MAPDA, MBTPS2, ENSG00000258311, ZNF708, LINC00957, NOS1AP, SERPINB1,
ENSG00000267335, CFAP52, WDR24, ENSG00000223716, IKZF5, SLC30A10, RSAD1, ENSG00000227110, AKAP11, DPF1, THAP12, MPP1, SAT1, ENSG00000254027, ENSG00000280400, RPS18, MIR549A, ENSG00000235214, AC091979.2, SEPTIN5, NT5C, ENSG00000272502, XPOT, AP5S1, P3H2-AS1,
UTP18, ANAPC11, GEMIN4, H3-3A, CAMKK1, HPR, ZNF407-AS1, ATP1B3, SERPINF1, ENSG00000223813, ADRA1D, CDC37, ZNF76, TUT1, NANS, LNC-RHL1, ZNF384, PKMYT1, HNF1A, ZNF827, PSMD6, EIF4EBP2, ISG15, THOC3, BPNT1,
ENSG00000272556, GABBR1, BLOC1S5-TXNDC5, EPS8L1, ENSG00000271853, PLCH1, TRIM39, GNB1L, SNRPD1, PLA2G4E-AS1, ENSG00000225506, SEMA6A-AS1, CNOT10, CTBS, GUSBP1, ENSG00000279446, SKP1, RN7SL688P, GTSE1, ENSG00000270332, ENSG00000115239, GRK6, FOXN3, LMTK1, ZNF232-AS1,
ZMIZ1, CDK17, CCDC92, HBP1, CNOT6, ENSG00000259827, WDR83, DRC7, ARSB, ZNF770, EXOC7, IVD, ENSG00000268107, NAE1, ECPAS, ENSG00000256591, FARSA, TGIF2, USP1, TMCC2, DEAF1, MRPL44, APOBEC3D, XRN1, HIPK1,
ADAM15, LOC124904917, ZNF18, SMIM20, SEC13, PLCD3, SLIRP, SEC22B, ZNF83, MRPS31, POLR1F, AC106028.2, ENSG00000227014, CEP19, WAC, AC091212.1, SDHC, ACSL5, LINC01485, MRPS14, CYLD, CES1, NUDT17, TOX3, MAFG,
VSNL1, ARMC8, SARDH, ANAPC4, IFT74, ACSL6, PICK1, APOA5, NQO1, NBPF9, ALDH18A1, ABCC4, IL17RD, TRMT1, NRXN2, NFKBIL1, ZC3HAV1L, MLXIPL, PGBD5, CCDC124, ENSG00000259363, ENSG00000178081, MCM7, ACTR8, RNU12,
PNO1, GARS1, FAM86FP, RPS9, STX18-AS1, NUP62, EOMES, SMAGP, RTTN, WDR6, LOC124903629, ZNF155, PCYOX1, RTBDN-AS1, TMCC3, SPIN1, ABHD13, ZNF593, TMTC4, VMA12, AGA, MIRLET7IHG, PITPNM1, HEY2, FBXO24,
ENSG00000163156, CNOT9, KLHL18, CCNA2, MERTK, ATP5ME, TTC31, ZNF554, MAPK6, TMEM33, COMMD8, TRAPPC4, BMS1P4-AGAP5, YME1L1, RPS15P2, CMTR2, MAPK1IP1L, FBH1, RITA1, EPS15, SH3GLB1, EEF1AKMT2, PRELID2, LOC105369728, LINC00485,
PGRMC2, FAM133B, RBM45, NBN, DDX5, LINC00863, ZNF670-ZNF695, PARP11, MAPK8IP1, KCNB1, ARHGEF16, HEMK2, MOGAT1, POFUT3, AP002761.4, LRRC37A3, ZNF529, ZNF664, GOLPH3, AC068389.2, FAM114A1, TAP1, RER1, TMEM121, TAFA2,
ENSG00000255872, PET100, SASS6, RHBDD2, PLEKHG6, SCYL2, AC139530.1, FST, PASK, FEZF1, ZNF267, PLAG1, ZCCHC4, EPN1, RPL13P5, MIR762HG, F11R, PSMC1, AC008434.1, CAPNS1, CAPS2, PSMD11, CDKN2C, LPCAT1, MLST8,
AGPS, EXOSC2, MFSD1, ZNF620, UQCC4, DHRS2, GTF2B, EIF4E2, M6PR, MTMR9, SYN1, PLEKHM3, TBCEL, ENSG00000254779, WDFY2, COMMD7, DLGAP4, CFAP126, H2AX, SDF4, PSMA6, AC110769.2, TES, PAPOLG, ENSG00000158169,
RPL34P29, TRAK2, UQCC6, PPIL4, RTCB, NDUFS1, FBXO6, AC008572.1, NTHL1, TMEM183A, ENSG00000262304, ENSG00000259579, AC008734.2, TMC7, ST7L, GOLGA8B, NEDD4L, ENSG00000249673, ENSG00000247324, OGFR, HLTF, TCP1, RFESD, MCM3AP, AC005224.1

Factor: ZGPAT (zinc finger CCCH-type and G-patch domain containing)
